FANCD2OS (Homo sapiens): relations recorded in MSigDB transcription factor motif sets

FANCD2OS has its expression controlled by LEF1; MAZ; MYB; RFX1.